abnormal palatal shelf fusion at midline
Mus musculus (genes given as human orthologs), Harmonizome dataset MPO Gene-Phenotype Associations

any anomaly in the process in which the palatal shelves grow toward the midline and adhere along the medial edge epithelia, forming the midline epithelial seam which disappears in later stages (Mammalian Phenotype Ontology, MP_0009887)

Link: http://www.informatics.jax.org/searches/Phat.cgi?id=MP:0009887
Set type: phenotype
Association: gene-phenotype associations from phenotyping studies of knockout mice
Measurement: association by various assays depending on phenotype

Genes (55):
AP2B1 APAF1 BMP7 BNC2 CASK CDKN1C CHRD CHUK CRK DHCR7 FGFR2 FLNA FOXE1 FOXF2 FRAS1 GAB1 GAD1 GLI2 GRB2 GSK3B HAND2 INPP5E ITGAV ITGB8 KCNJ2
LHX8 LUZP1 MN1 MSX1 NCOA6 OSR2 PAK1IP1 PAX9 PDGFC PDGFRA PDS5A PDS5B PHC1 PRRX1 RSPO2 RUNX2 SATB2 SCHIP1 SGPL1 SHOX2 SNAI2 SOX11 SOX5 TBX1 TBX3
TCOF1 TGFB3 TSHZ1 WDR19 ZEB1
